# MP_ABNORMAL_VASCULATURE_PHYSIOLOGY

Organism: Mus musculus
Source: MSigDB 2026.2.Mm, Mammalian Phenotype Ontology

any functional anomaly of any blood and/or lymphatic vessel

Members (391):
Vegfb, Ubac1, Kcnn4, Foxc1, Tk1, Trim47, Cacna1h, Mcph1, Pgr, Myh9, Appl1, Aggf1, Git1, Adipoq, Chrm3, Mir143, Inf2, Npr1, Ace2, Ptprm, Limk2, Scpep1, Apex1, Ap1g1, Kat14,
Lep, Bcl2, Irs1, Rag1, Cbs, Cldn5, Mmp11, Plau, Pax6, Sdhd, Ppm1a, Agxt2, Sox18, Abcc4, Chd2, Mtap, Vwf, Kcnj8, Bmper, Irag1, Fbln5, H2ax, Gt(ROSA)26Sor, Acvrl1, Angptl4,
Ngfr, Cyp2j5, Awat2, Rpgr, Ifng, Stk39, Rcn2, F3, Sorl1, Cdh13, Hhipl1, Ifngr1, Col3a1, Trp53, Ptger3, Adgra2, Gucy1a1, Sirt6, Klk1, Atp2a2, Eng, Erg, Krt1, Id1, Cd44,
Ngf, Esr2, Ptgs2, S1pr1, Nos1, Arhgef4, Lif, Il2, Adam9, Axl, Irs2, Psen1, Cisd2, Kcnk6, Crb1, Cdh5, Nrp1, Smad6, Rras, Ceacam1, Barx2, Cacnb3, Sdc2, Arhgef26, Adra1b,
Ptgdr, Chrd, Ptafr, Spns2, Ptgir, Tgfb1i1, Ssbp2, Rac2, Epas1, Stmn1, Prph2, Entpd1, Lcn10, Bmp4, Kcnmb1, Tulp4, Tnip1, Tlr4, Gpx7, Agtr2, Pecam1, Nrarp, Col4a1, Cd59a, Zfp36,
Med1, Smtn, Trpm4, Prkg1, Ppp1r13l, Ddah1, Nfil3, Il1b, Gjb6, Cttn, Ptk2b, Myh11, Bcl2l11, Nodal, Abcc9, Acta2, Rock2, Elk3, Poldip2, Nt5e, Trpc4, Pros1, Amotl2, Ppp1r14a, Smtnl1,
Ramp2, Mmp9, Esam, Ramp1, Relb, S100a1, Gpr17, Nos3, Lipg, Or51e1, Adam15, Gas6, Vim, Inhbb, Bmpr2, Ifi27, Hprt1, Gulo, Ptpn22, Ido1, Adamts7, Nox1, Asic2, Smad3, Ece1,
Fgf2, Cd151, Dhfr, Abhd2, Higd1c, Clcn2, P2ry6, Zeb1, Lpo, Ppip5k2, Map3k1, Avpr1a, Scarb1, Fcgr2b, Nox4, Irf1, Pex1, Mmp7, Mfsd2a, Mrgprd, Arhgap18, Adm2, Plac8, Gata5, Comp,
Crim1, Ccn3, Lepr, Kl, Klhl20, Hmgxb4, Hpse, Klf15, Serpind1, Nostrin, C3, Klf5, Ctla4, Prss57, Ednrb, Ren1, Rora, Lmna, Lmx1b, Pdc, Ctss, B230219D22Rik, Rock1, Tbx1, Anpep,
Uts2r, Csrp1, Lrp5, Il1r1, Cth, Timp1, Rfxap, Rpl24, Atp2a3, Apoe, Bmal1, Adra1a, Eogt, Kcnj2, Nr1h3, Fbn2, Uhmk1, Pdgfrb, Il1rn, Abcb1a, Fas, Plekha5, Ager, Gucy1b1, Crk,
Tfap2b, Gm45670, Ccl2, Ahcy, Apoa1, Angpt2, Mmrn2, Mir145a, Prmt2, Fign, Trpc6, Foxn1, Egr1, Lgr4, Dsc2, Nos2, Zfp185, Aqp4, Eda, Ptger2, Prelp, Ier3, Sh3pxd2b, Plat, Myof,
Crhr2, Esr1, Il10, Ankrd17, Tmem87a, Nadsyn1, Lat, Stk35, Arhgap42, Trex1, Ehf, Syde1, Asl, F2r, P2rx2, Gja1, Flt1, Plvap, Arpin, Serping1, Aqp1, Trpv4, Itgb2, Timp3, Clic4,
Ccr5, Naxe, Esm1, Col6a3, Ltc4s, Hrh3, Plod3, Gpsm1, Csrp2, Rgs2, Gfap, Efemp2, Npy1r, Robo4, Smyd3, Fancf, Optc, Tbxa2r, Tusc2, Kit, Cx3cr1, Slc4a5, Anxa1, Itgb3, Arhgef12,
Pgf, Nr4a1, Ada, Cd46, Dll4, Plg, Cav1, Vldlr, Adra2b, C4b, Ins2, Piezo1, Ecscr, Tgfb1, Fbn1, Fkbpl, Gsn, Errfi1, Mmp2, Sgcg, Cysltr1, Pomt1, Chrm5, Frem2, Agt,
Kcna5, Tgfa, Icam1, Dpp4, Prkcb, Tlr3, Adam17, Spp1, Nr3c1, Pdgfb, Vstm4, Slc4a7, Foxe3, Pip, Odad2, Ccr2, P2rx4, Bcar1, Gpx3, Adm, Dstn, C1qtnf5, Shc1, Or51e2, Palmd,
Ifnar1, Tnfrsf21, Tnfrsf19, Cul3, Ndp, Kctd1, Cxcr2, Adora2b, Prss34, Cd82, Eln, Ing5, Ncf1, Atp2b4, Hmox1, Tacr1

Exact source: MP:0031170
